# CLPP

Organism: Homo sapiens
Source: Harmonizome dataset Pathway Commons Protein-Protein Interactions
Set type: interacting protein
Association: protein-protein associations from low-throughput or high-throughput protein-protein interaction data
Measurement: association by data aggregation

caseinolytic mitochondrial matrix peptidase proteolytic subunit. The protein encoded by this gene belongs to the peptidase family S14 and hydrolyzes proteins into small peptides in the presence of ATP and magnesium. The protein is transported into mitochondrial matrix and is associated with the inner mitochondrial membrane. [provided by RefSeq, Jul 2008] (NCBI Entrez Gene Database, 8192)

Genes (416):
TMPO HACD3 HNRNPK PRKDC RAB7A RBBP7 ATP1B3 GCN1 AFG3L2 EIF3B DNAJA1 LARS1 SCAMP3 CYB5B ARCN1 VAT1 OSGEP UFL1 TNPO2 KPNB1 FOXK2 DNAJB1 NDUFS7 RPL22 FANCD2
SSR1 USP7 COX4I1 GTF3C3 ATP5MF MARS1 RCN2 MICOS13 RPS6 HNRNPM ATP5F1A GATAD2A DHCR7 PCBP2 PSMD2 EIF4A1 RHBDD2 FAR1 BAG2 ARL8A TFRC TMED2 GTF3C1 STAT1 CEPT1
MTA2 CFL1 SAP18 SLC7A5 MBD3 PSMD3 ATP5MK MAD2L1 HSPA4L RPL13 ATP5PD C1QBP LMAN2 PHB1 XPO5 AURKB RANBP1 BCAP31 TAGLN2 RPS27 COPA ZMPSTE24 RPL3 ERP44 ATP5PO
RPL31 ACTB STOML2 SACM1L SLC2A1 DNAJA4 XRCC5 RPS14 SLC25A3 GCDH MAIP1 TUBB2A UQCRC2 TTC1 FAF2 RBBP4 MGME1 VAMP3 CHCHD6 RPL12 PRPF8 ATP5F1D RPL26 NDUFA8 XPOT
SLC1A5 IMPDH2 RPL35 AUP1 SDHA CLPB POLDIP2 RAB14 VDAC2 RPL24 GIGYF1 CYB5R3 DNAJC7 PTRH2 MTA1 SRSF2 DHRS7 AKAP8L EIF3I SMC4 SDF2L1 TRIM28 ECPAS SYNJ2BP SLC25A13
NDUFS3 TM9SF2 SRPRB C3 TRAFD1 ZNG1F RAB5IF PSMC5 XRCC6 YWHAE TUBA1A TECR DHRS7B PCYOX1 ACOT8 ATP5PB SLC25A19 SSR4 TUBB KPNA2 SPTLC1 SLC25A10 SLC25A4 SEC61B IPO7
LMAN1 VIM DNAJC11 XPO1 DNAJA2 FAM186B PELO SLC25A21 RARS1 ATP5MG AIFM1 RAB21 TMEM205 NUP205 RPS3A M6PR TXN HSD17B12 RPL18 YWHAB CCT6A RPL15 RPLP1 NDUFAF3 RPS7
HAX1 CLPX RPL7 SLC25A33 HYOU1 NDUFA5 AGK RAB11A RPL36 THOC2 KDELR2 LZTR1 NAP1L1 NUCLEOLIN PPP2R5E ERLIN2 ATP5F1C PGRMC1 PPP2R5C DPM1 NIPSNAP1 S100A11 COX17 TARS2 ATP1A1
FANCI SYNGR1 LETM1 SLC25A6 HNRNPH1 EEF1G HSP90AA1 FOXK1 NDUFAF4 PNKD FAM162A PPP2R1B COPG2 RPL5 LAGE3 FKBP8 TMX1 HIGD1A HSPA6 RPLP0 LRPPRC SMC3 UBE2S RPL4 HM13
SV2A IARS1 PGRMC2 PPP6C RPS4X HNRNPD COX5A ATXN10 HADHB RPN1 PPP2CB STAT3 DDOST RFC3 BAX RPL17 RPSA WDR6 RANBP9 PPP2R1A GH1 SLC37A4 TUBB2B SLC25A18 MMS19
RPL23A SLC39A7 UBC STUB1 MAGED2 CPT2 SSR3 CHD4 CCT7 EPHX1 SEC22B TUBB3 TNS2 CANX ASPH HNRNPF SLC25A11 CCDC85C NUP93 RAB6A RAD23A CCT4 CALM1 UQCRC1 SLC16A1
TUBB4B GNB3 SDF4 EEF2 CCDC124 MLLT11 PPP6R3 SLC3A2 SLC25A22 IFIH1 TMED10 MDM2 NDUFA13 CCT3 HSP90AB1 RAB5C SKP1 MAGED1 EMD SFXN1 RPN2 STIP1 EIF3H HUWE1 RPL27
PHB2 CLTA TOMM22 COPB1 TP53 RPL29 SNRPF YWHAZ COXFA4 TMEM109 TIMM10 MTHFD2 YBX1 TNPO3 RPL19 SEC61A1 SLC25A12 SF3B3 PABPC1 CSE1L POLR2H TIMM13 CAD PSMC2 SLC25A5
COX6C ESYT2 TUBB4A CCDC47 ELOB CLN6 VDAC1 DNAJB11 LAMP1 KRTCAP2 MAT2A GID8 PSMD6 TIMM50 PI4KA HEATR1 DAD1 VCP HLA-B PHGDH TRAP1 PPP2CA DDX6 TOMM70 ATP5PF
CCT2 HNRNPDL GANAB LYPLAL1 HSPBP1 RFT1 ST13 GLUD1 PCBP1 BSG RPS28 ABHD12 HSPA4 EPRS1 TUBA1C GTF3C5 TUBA1B AP1G1 ADRM1 TMEM33 IRAK1 CCT5 STAT2 RAB10 SCO2
TIMMDC1 HADHA EEF1B2 TCP1 RPL21 MLF2 RPL8 UBE2C RPLP2 IMMT PARP1 VAPA HSPH1 ALG1 RPL23 DDB1 STT3A GTF3C6 ELOC DARS1 ATP2A2 RAB1B ATXN2L SLC25A1 TUBB6
RUVBL2 RUVBL1 BZW1 RPL6 CHCHD3 TIMM23 CHP1 PCNA CDIPT EIF2S1 ALYREF NOMO3 IRS4 OSBPL8 SERBP1 CDC42EP1

Link: http://www.ncbi.nlm.nih.gov/gene/8192
